GOBP_REGULATION_OF_MRNA_3_END_PROCESSING
Mus musculus, MSigDB 2026.2.Mm, GO biological process

regulation of mRNA 3'-end processing

Exact source: GO:0031440

Members (17):
Ahcyl1, Ccnb1, Cdc73, Cdk9, Clp1, Cpeb1, Cstf1, Cstf2, Cstf3, Dhx36, Fip1l1, Ncbp1, Ncbp2, Pabpc2, Pabpn1, Pcf11, Zfp36l1
